# Neurofibroma

Organism: Homo sapiens
Source: Enrichr library Rare Diseases AutoRIF ARCHS4 Predictions
Set type: genes associated with a disease
Resource: https://amp.pharm.mssm.edu/geneshot/

Genes (200):
ERF, ATP1A1, ARHGEF2, MOGS, INF2, ANAPC2, ACIN1, EPB41L2, CRTAP, POM121, INCENP, GTF3C1, FAM168B, ARFGEF2, ATXN7L3, NACC2, GPR107, CALR, CDC42BPB, ZCCHC24, BAG6, ILRUN, SBF1, ZDHHC5, APH1A,
YWHAG, CDC50A, SENP3, SPTAN1, APP, BOK, P4HB, HNRNPUL2, SEC61A1, SIRPA, EIF4H, SLC39A7, LAMP1, GANAB, TPCN1, CLIP2, GALNT2, PLXNB2, HDLBP, CIC, DVL3, CERS2, ANKRD52, PSMD3, SPTBN1,
NUCB1, INPPL1, NOP9, GAA, PPP3R1, SEC16A, PRPF8, DYNC1H1, PC, SLC39A14, ATP2A2, SORT1, NDST1, MLEC, SMG5, RAD23B, SNX33, CMTR1, LRRC59, ANO6, ATRN, TNS3, EPHX1, LARP1, ATP13A3,
DDB1, CD81, INTS1, TGOLN2, SLC12A4, PXDC1, ADIPOR2, GBF1, SDF4, MTSS2, NFE2L1, ZC3H7B, RUSF1, GCN1, HNRNPL, TJP2, ISY1-RAB43, UBR4, RANGAP1, CENPB, NELFB, KIF1C, BLTP2, GRINA, IPO7,
PHRF1, FAM120A, TRRAP, PTPN23, DAB2IP, TAOK2, SEPTIN9, CLTC, TRIO, HMGXB3, PKM, GNA12, CTNNA1, PIP5K1C, CARM1, ABL1, TIMP2, CLPTM1, CCAR2, SELENON, PKP4, ZFP91, TBC1D9B, AP2B1, TM9SF4,
NACC1, SURF4, EIF4G1, ARHGEF11, CNOT1, GLUD1, PRPF19, SLC4A2, ZNF664, NEURL4, HUWE1, KHSRP, MEGF8, KDM5C, ABCA2, DNAJC5, TMEM63B, MAP4, TRIP12, HIRA, BCL2L2, GNB1, FAM168A, SCRIB, HTT,
EIF3B, SZRD1, NOMO1, FBXL19, DAG1, LRP1, SKI, USP5, NOMO2, PRKCSH, CAPNS1, PLEKHM2, FUBP3, UPF1, CYFIP1, AGPAT3, FLII, SREBF2, TNPO2, PTPN11, RAB35, PTPA, C4A, ATXN2L, MGAT4B,
ARHGAP35, AP3D1, CLUH, TAF15, RAB5C, CHMP4B, TTYH3, MINK1, SUPT6H, U2AF2, CANX, ATN1, CNOT12, NCOR2, AKT1, LAMB2, HDGF, ARF3, MPRIP, RRBP1, PRRC2A, SCAF1, ALDH4A1, ACTN4, HNRNPUL1
